Compound: LITHIUM CHLORIDE
Species: Homo sapiens
Database: DSigDB
Evidence: text mining of abstracts

Genes named with it (45):
- APP (amyloid beta precursor protein): PMID 21181298, 20032300, 20032300, 23993701, 22583494, 24598771
- PCNA (proliferating cell nuclear antigen): PMID 23426897, 22693536, 22932460, 23324999, 23054864
- SLC22A3 (solute carrier family 22 member 3): PMID 22538966, 20069066, 20074550, 23527032, 22241478
- CEACAM1 (CEA cell adhesion molecule 1): PMID 24211867, 22288815, 22360497, 22626030, 23271279, 23266365
- TP53 (tumor protein p53): PMID 24282277, 21609428, 20704706, 23349842, 19947924, 19895660
- RNASEH2A (ribonuclease H2 subunit A): PMID 23378009, 19925827, 21546580, 20530983, 21278055, 24176738
- GFAP (glial fibrillary acidic protein): PMID 22771960, 24452937, 23871716, 23872260, 24250797, 21177194
- SLC25A20 (solute carrier family 25 member 20): PMID 20977896, 20332069, 19944736, 23389291, 24660631, 24195365
- CASP3 (caspase 3): PMID 23619006, 21573100, 21138421, 21609428, 24464479, 22800605
- PGP (phosphoglycolate phosphatase): PMID 24781876, 21573100, 21518487, 23878501, 23108649
- IL10 (interleukin 10): PMID 23988651, 23878501, 20055739, 23202600, 20672290, 23108649
- ATP8A2 (ATPase phospholipid transporting 8A2): PMID 22626030, 22804926, 21609761, 23541580, 23376468, 24901455
- AURKB (aurora kinase B): PMID 24535619, 21399604, 20692265, 21499833, 23469846, 19228266
- TCF7L2 (transcription factor 7 like 2): PMID 22854964, 19920216, 21584489, 21814573, 21711587, 20028760
- HTR4 (5-hydroxytryptamine receptor 4): PMID 24828581, 21243485, 21827451, 23121618, 24429728, 24429728
- RHO (rhodopsin): PMID 25100168, 20463321, 24025791, 24130179, 24751879
- DKK1 (dickkopf Wnt signaling pathway inhibitor 1): PMID 22020335, 22020335, 23174779, 20848229, 23164620, 23164620
- HLA-DMA (major histocompatibility complex, class II, DM alpha): PMID 21412540, 23442105, 21488105, 24014114, 23946859
- LEF1 (lymphoid enhancer binding factor 1): PMID 21496192, 20599763, 21465621, 23326414, 20454507, 20371816
- PTK2B (protein tyrosine kinase 2 beta): PMID 21299429, 20683916, 23082110, 23872260, 23239117, 23239117
- TLK2 (tousled like kinase 2): PMID 22796213, 21410737, 21561378, 22964364, 21435461, 23054864
- GSK3B (glycogen synthase kinase 3 beta): PMID 20427566, 22999562, 22626030, 21299429, 24073285, 24025791
- MYC (MYC proto-oncogene, bHLH transcription factor): PMID 21678465, 22872488, 24282277, 20945354, 20206143, 22367735
- WNT10B (Wnt family member 10B): PMID 21246616, 21833614, 21711587, 23266365, 23689589
- IGFBP1 (insulin like growth factor binding protein 1): PMID 20091315, 20694829, 21265094, 22964364, 22964364, 21816165
- MAPK3 (mitogen-activated protein kinase 3): PMID 20064577, 23624080, 20090934, 22857612, 22857612
- INS (insulin): PMID 23378009, 21246616, 20064577, 21845000, 22119580, 24551104
- ISYNA1 (inositol-3-phosphate synthase 1): PMID 23871716, 19895660, 20493779, 20304610, 20619352
- CDH2 (cadherin 2): PMID 20448354, 24198747, 21584489, 20348013, 23239518, 22134133
- BMP4 (bone morphogenetic protein 4): PMID 24312905, 24280245, 23115636, 21400570, 23538640, 20680027
- SPARC (secreted protein acidic and cysteine rich): PMID 22536436, 24589596, 23389291, 23389291, 20032300, 21364661
- WNT3A (Wnt family member 3A): PMID 21496192, 24211867, 21296678, 23154940, 19952356, 21968811
- NSG1 (neuronal vesicle trafficking associated 1): PMID 24674939, 20704706, 20614134, 24230988, 21278055
- CDK5 (cyclin dependent kinase 5): PMID 23850563, 23850563, 22761989, 21671254, 21671254, 23979838
- GCG (glucagon): PMID 23957745, 23957745, 23438370, 23438370, 24183963, 24183963
- RUNX2 (RUNX family transcription factor 2): PMID 24211867, 24520423, 24520423, 22484461, 22360497, 21335072
- CBL (Cbl proto-oncogene): PMID 21246616, 22037925, 21410737, 20672290, 23689589, 20015942
- ABCA1 (ATP binding cassette subfamily A member 1): PMID 22085719, 20945354, 23378009, 20888430, 20506162, 20631166
- EPHB2 (EPH receptor B2): PMID 22825337, 20506162, 20672290, 22328534, 21278055
- HMOX1 (heme oxygenase 1): PMID 23088308, 20619352, 24349609, 24209999, 24209999
- HNF4A (hepatocyte nuclear factor 4 alpha): PMID 22020335, 22367176, 23138569, 19961481, 21814573, 22241478
- IL6 (interleukin 6): PMID 23904373, 23988651, 20732383, 20732383, 22740511, 22740511
- IDE (insulin degrading enzyme): PMID 24627571, 23051669, 23954827, 22355115, 24288674, 20807582
- GJA1 (gap junction protein alpha 1): PMID 24260576, 24260576, 24015194, 21177194, 21177194
- BCL2 (BCL2 apoptosis regulator): PMID 25100168, 22814802, 23154940, 20871648, 23524145, 19947924
